# NCI-H2110

Organism: Homo sapiens
Source: Enrichr library DepMap WG CRISPR Screens Broad CellLines 2019
Set type: genes whose CRISPR knockout reduces the fitness of a cancer cell line
Resource: https://depmap.org/

Genes (398):
ENSA, TSC22D2, KIFC1, AQP10, CTC1, UQCC2, ZNF609, CEBPB, ABT1, ASPM, MTX1, HNRNPCL1, S100A7A, CLCC1, LRRC14B, CYB5R4, EFNA4, MAEA, TRMT6, TMEM44, UTP6, DDN, TSNAXIP1, UBE2C, UBIAD1,
LYSMD1, ABCG1, HJV, THEM5, ARPC2, NPIPA5, DPP9, UBE2Z, SHE, DPPA5, YTHDF2, MAP3K7CL, SYT11, GCSH, GGN, OST4, RHPN1, CELF3, BRD8, ZC3H13, RFFL, INTS12, EIF4E2, ZNF469, CTAGE9,
SCYL1, PSMF1, DYNC1LI2, BRD2, KRTAP9-4, TMCO6, TOX4, CEP152, FRG1, PRPF39, KCNH3, HAPLN2, CDK13, CAND1, SNRPA, EEF1E1, ZNF629, NSUN4, CACNA1G, TRIT1, LIAS, GOLGA6L6, PIGS, WDR48, LIMS1,
TMEM167A, NWD1, ADAT3, KRT81, ALOXE3, SEPTIN2, ASF1B, ALG8, PLEKHN1, TBP, ETV3, NAGLU, WDR83, PDE12, WARS2, CLK2, RAB7A, LST1, RND1, TBC1D29P, TRIM37, CTDNEP1, BOD1, ATP2B1, STN1,
LENG1, SOX15, ASIC1, DDX39B, KRTAP5-9, ZNF367, NPM3, PRCC, UBE2Q1, DMKN, CR1L, LUC7L2, ATP5F1A, ZNF638, KRT31, TYMS, VPS72, MYO9B, FOXM1, XPR1, SLC38A2, NKD2, IPO5, WHAMM, PPP2R2A,
IQGAP3, KIF20A, EAF1, HSPA13, GEMIN2, TRAF2, PRR22, ATP6V0D1, TM2D3, MTRFR, GPI, LRFN4, WBP4, DNAJA1, CORO1B, NFE2L2, TADA2B, RORC, KRTCAP2, VPS4A, CRTC2, CIT, BCDIN3D, ADAR, DDRGK1,
TRIP13, PPP6R3, TFAP2A, UGCG, MYL12A, GTF2H2, PCDHA4, TPPP, EPSTI1, TGIF1, BRAT1, SNRPB2, TAPT1, TMEM82, GOLGA4, NSRP1, PGBDF, NFATC2IP, ARID3B, EBI3, ARHGAP23, UXS1, PIGB, ARHGAP1, GON4L,
GDE1, SLC2A1, E2F3, ZZEF1, H2BC21, MYCBP, MARK2, SERF2, H4C15, PUM1, SGCE, C8orf33, REXO2, TMEM117, TAF6L, MRPL46, CENPS, H2BC3, MEX3A, PTDSS1, NUFIP1, TFAP2C, CSDE1, SMIM7, NDUFS8,
HAX1, KIF27, WASHC3, ROPN1L, CCP110, FTH1, OR2C1, COG7, PYURF, LINC02875, STRA13, SAP130, GPX2, LRRC32, ZSWIM7, TMT1A, KCNJ9, MARVELD3, MRM2, ANKS6, C3orf38, CDC50A, RFWD3, MCRIP2, PTP4A2,
POLR1G, RAB18, ZBTB7A, ZDHHC11, LURAP1, USH1G, PGLS, RPUSD3, SIMC1, CWC25, OR51I2, ZZZ3, PLAAT5, SETD5, SMARCA5, S100A16, PRUNE1, GNS, RFC1, GOLPH3L, BHLHA15, TIPRL, SETD1B, HDAC7, NDUFV1,
C1QTNF9B, ATP6V0E1, KIF20B, FAAP20, MPND, COPS9, KRT18, RMND5A, VPS45, RFX5, TMED9, KMT2D, DNMT1, E2F1, CERK, GRK2, RNF123, ZDHHC22, MEMO1, COX10, TPBGL, PEF1, ZNF511, ELL3, RPRD2,
TEAD4, HCN2, DNM1, IL34, H2BC18, EHMT1, USP35, KRTAP10-1, TSACC, TRNAU1AP, TAF12, YIPF5, WBP1L, WDR83OS, TMEM79, PEX1, H2AC14, ZDHHC7, FLII, CEACAM6, VAC14, TAF4, NDUFA9, SUCO, CTXN1,
RAB26, GPR61, ZNF133, RPUSD4, IGF1R, TRNP1, GGNBP2, GOLGA8N, MOK, IRS2, HK2, PPME1, SCAF11, B4GALT2, NPIPB6, CHLSN, CNOT10, DAP, PLEKHG4B, TAF3, BOLA2, CRABP2, RAB13, PDZK1IP1, CHTOP,
HSD11B1L, OR4N2, SLC39A10, CALM2, KHDC4, TMC5, RRAGC, TRIM49C, LEMD2, PRDX5, SLBP, C16orf86, DIAPH3, CAB39, DTX2, BARHL2, ARID2, NDUFS3, MAP3K7, MED16, CS, MAP3K11, ARHGEF11, H2AC18, PTAR1,
UBE2K, BIRC6, RBSN, HSPA8, PTTG1, FMO1, MIMS1, CCDC124, RANBP1, LRRC15, IER3IP1, KIF2C, SCNM1, ARMC6, ATG2A, CMIP, RIF1, MINDY1, SDHAF1, GPR45, TRIM46, HNRNPA2B1, ADAMTSL4, CEP72, ENTREP3,
FNDC10, GLRX3, RNF31, LTAP1, ANP32E, CIRSR, SCARB1, PALB2, THUMPD1, ARSB, NAXE, TWIST2, ASB6, LCMT1, VPS16, CENPP, SUDS3, OR10H5, RAC3, UPF3A, DROSHA, UCK1, DCPS
